ASP-3026
Homo sapiens, Probes & Drugs

Targets (44):
- AAK1 (AP2 associated kinase 1): biochemical pActivity 5.88
- ABL1 (ABL proto-oncogene 1, non-receptor tyrosine kinase): biochemical pActivity 5.28
- ALK (ALK receptor tyrosine kinase): inhibitor, modulator; biochemical pActivity 8.27; drug target
- AURKB (aurora kinase B): biochemical pActivity 7.0
- BMPR1B (bone morphogenetic protein receptor type 1B): biochemical pActivity 5.74
- BTK (Bruton tyrosine kinase): biochemical pActivity 6.31
- CAMK2D (calcium/calmodulin dependent protein kinase II delta): biochemical pActivity 6.15
- CAMK2G (calcium/calmodulin dependent protein kinase II gamma): biochemical pActivity 5.85
- CAMKK2 (calcium/calmodulin dependent protein kinase kinase 2): biochemical pActivity 5.04
- DDR1 (discoidin domain receptor tyrosine kinase 1): biochemical pActivity 5.39
- EGFR (epidermal growth factor receptor): biochemical pActivity 5.88; cellular pActivity 5.82
- EML4 (EMAP like 4): cellular pActivity 7.44
- EPHA2 (EPH receptor A2): biochemical pActivity 5.9
- EPHB3 (EPH receptor B3): biochemical pActivity 5.26
- ERN1 (endoplasmic reticulum to nucleus signaling 1): biochemical pActivity 4.91
- FER (FER tyrosine kinase): biochemical pActivity 6.44
- FES (FES proto-oncogene, tyrosine kinase): biochemical pActivity 5.95
- FLT3 (fms related receptor tyrosine kinase 3): biochemical pActivity 6.2
- FRK (fyn related Src family tyrosine kinase): biochemical pActivity 6.9
- FYN (FYN proto-oncogene, Src family tyrosine kinase): biochemical pActivity 5.81
- GAK (cyclin G associated kinase): biochemical pActivity 5.55
- GTPBP4 (GTP binding protein 4): biochemical pActivity 8.05
- HCK (HCK proto-oncogene, Src family tyrosine kinase): biochemical pActivity 5.9
- IGF1R (insulin like growth factor 1 receptor): biochemical pActivity 5.01
- INSR (insulin receptor): biochemical pActivity 5.1
- LCK (LCK proto-oncogene, Src family tyrosine kinase): biochemical pActivity 5.89
- LIMK1 (LIM domain kinase 1): biochemical pActivity 5.4
- LIMK2 (LIM domain kinase 2): biochemical pActivity 5.28
- LTK (leukocyte receptor tyrosine kinase): biochemical pActivity 7.21
- NPM1 (nucleophosmin 1): biochemical pActivity 8.17
- NQO2 (N-ribosyldihydronicotinamide:quinone dehydrogenase 2): biochemical pActivity 5.2
- PLK4 (polo like kinase 4): biochemical pActivity 7.16
- PRKD2 (protein kinase D2): biochemical pActivity 5.57
- PTK2 (protein tyrosine kinase 2): biochemical pActivity 7.13
- PTK2B (protein tyrosine kinase 2 beta): biochemical pActivity 6.56
- PTK6 (protein tyrosine kinase 6): biochemical pActivity 7.21
- ROS1 (ROS proto-oncogene 1, receptor tyrosine kinase): biochemical pActivity 8.05
- SIK2 (salt inducible kinase 2): biochemical pActivity 6.91
- SLK (STE20 like kinase): biochemical pActivity 4.44
- STK10 (serine/threonine kinase 10): biochemical pActivity 4.62
- TEC (tec protein tyrosine kinase): biochemical pActivity 5.99
- TNK1 (tyrosine kinase non receptor 1): biochemical pActivity 7.52
- TNK2 (tyrosine kinase non receptor 2): biochemical pActivity 8.27
- YES1 (YES proto-oncogene 1, Src family tyrosine kinase): biochemical pActivity 6.8
